Relations of Homo sapiens KCNAB1 in curated interaction databases, through Pathway Commons

KCNAB1 interacts with APP (BIND/BioGRID) [PMID 21244100, 21832049]; ARRB2 (IntAct/BioGRID) [PMID 17620599]; ATF2 (BIND) [PMID 15546613]; ATIC (BioGRID) [PMID 26344197]; CEBPA (BIND) [PMID 15588942]; CEBPD (BIND) [PMID 15588942]; CEBPE (BIND) [PMID 15588942]; CNTN1 (HPRD) [PMID 14592966]; CNTN6 (HPRD) [PMID 14592966]; CNTNAP1 (HPRD) [PMID 14592966]; CREBBP (BIND) [PMID 15619633]; DDX39B (BioGRID) [PMID 32989256]; DLG1 (HPRD) [PMID 9341123]; DNMT1 (BIND) [PMID 15688037]; DNMT3A (BIND) [PMID 15688037]; DNMT3B (BIND) [PMID 15688037]; E2F1 (BIND) [PMID 10766737, 11799067]; E2F2 (BIND) [PMID 10766737]; E2F3 (BIND) [PMID 10766737]; E2F4 (BIND) [PMID 10766737, 11799067, 15525513, 15782160]; ELAVL1 (BioGRID) [PMID 19322201]; ELP3 (BIND) [PMID 15616580]; ENG (IntAct) [PMID 31540324]; FBXO7 (BioGRID) [PMID 27503909]; H3-4 (BIND) [PMID 15619633, 16025112].
KCNAB1 interacts with H4C1 (BIND) [PMID 15688037]; H4C11 (BIND) [PMID 15688037]; H4C12 (BIND) [PMID 15688037]; H4C13 (BIND) [PMID 15688037]; H4C14 (BIND) [PMID 15688037]; H4C15 (BIND) [PMID 15688037]; H4C16 (BIND) [PMID 15688037]; H4C2 (BIND) [PMID 15688037]; H4C3 (BIND) [PMID 15688037]; H4C4 (BIND) [PMID 15688037]; H4C5 (BIND) [PMID 15688037]; H4C6 (BIND) [PMID 15688037]; H4C8 (BIND) [PMID 15688037]; H4C9 (BIND) [PMID 15688037]; HDAC1 (BIND) [PMID 15619633, 15688037]; HDAC2 (BIND) [PMID 15619633]; HDAC3 (BIND) [PMID 15619633]; HDAC4 (BIND) [PMID 15619633]; HDAC5 (BIND) [PMID 15619633]; HES1 (BIND) [PMID 15546612]; HMGCS1 (BioGRID) [PMID 19953087]; JUN (BIND) [PMID 15546613]; KAT2B (BIND) [PMID 15616580]; KCNA2 (BioGRID/HPRD) [PMID 8636142, 11401852, 14592966]; KCNA5 (BioGRID) [PMID 22547057].
KCNAB1 interacts with KCNAB2 (IntAct/BioGRID) [PMID 26186194, 28514442, 33961781]; KRT25 (BIND) [PMID 15546612]; MECP2 (BIND) [PMID 14633992]; NEDD4 (BioGRID) [PMID 19953087]; NEDD4L (BioGRID) [PMID 19953087]; PIAS2 (BIND) [PMID 15580267]; POLR2A (BIND) [PMID 15546612]; RACK1 (BioGRID) [PMID 22547057]; RBL2 (BIND) [PMID 15525513]; RBPJ (BIND) [PMID 15546612]; REST (BIND) [PMID 15035981]; RTN4 (HPRD) [PMID 14592966]; SLC39A1 (HPRD) [PMID 10477520]; SLC39A2 (HPRD) [PMID 10477520]; SMARCA4 (BIND) [PMID 15035981, 15616580]; SMARCA5 (BIND) [PMID 15616580]; SMARCC2 (BIND) [PMID 15035981]; SP1 (BIND) [PMID 15619633]; SP3 (BIND) [PMID 15619633]; SRPK1 (IntAct/BioGRID) [PMID 23602568]; SUPT16H (BIND) [PMID 15546612].